Organism: Homo sapiens
Source: miEAA, miRTarBase mature

microRNAs (40):
hsa-miR-1253 hsa-miR-17-3p hsa-miR-18a-5p hsa-miR-219b-3p hsa-miR-2467-5p hsa-miR-25-5p hsa-miR-3064-5p hsa-miR-3138 hsa-miR-3160-3p hsa-miR-3188 hsa-miR-3622a-3p hsa-miR-3622b-3p hsa-miR-3911 hsa-miR-3929 hsa-miR-3975 hsa-miR-4302 hsa-miR-4329 hsa-miR-4478 hsa-miR-4487 hsa-miR-4524a-3p hsa-miR-4524b-3p hsa-miR-4649-3p hsa-miR-4663 hsa-miR-4730 hsa-miR-4768-3p
hsa-miR-4800-5p hsa-miR-485-5p hsa-miR-541-5p hsa-miR-544a hsa-miR-544b hsa-miR-5580-5p hsa-miR-604 hsa-miR-615-3p hsa-miR-647 hsa-miR-6499-3p hsa-miR-6504-5p hsa-miR-658 hsa-miR-6762-3p hsa-miR-6770-3p hsa-miR-6884-5p

microRNA set: ZNF33A
